Cell type: Regulatory endothelial cell, Lung
Species: Mus musculus
Database: CellMarker 2.0
Papers: Defining the role of pulmonary endothelial cell heterogeneity in the response to acute lung injury. eLife 2020 (PMID 32091393)
Tissue: Lung
Condition: normal

Marker genes (1):
- Ca4 (carbonic anhydrase 4): experiment (PMID 32091393)
